Set: T-24
Species: Homo sapiens
Database: Harmonizome dataset COSMIC Cell Line Gene Mutation Profiles
Set type: cell line
Association: gene-cell line associations by mutation of gene in cell line
Measurement: gene mutation by data aggregation

Genes (292):
NCDN, MCOLN3, DIDO1, ITGA2B, PXDN, WIF1, MS4A13, ARHGEF2, OBSCN, ZC3H4, SRPK2, PCDHB16, ZNF142, LCE1A, STX16, SERPINA12, CD101, ST7L, WIPF1, QRFPR, ZNHIT6, APOB, ATL2, ANO3, MYO18B,
ZNF362, PNPLA4, ARSB, DNAJC6, DISP1, TMEM213, MYL10, CDC42BPG, STAG3, RYR1, CMYA5, UCHL5, IL1A, STRC, TTC22, ABCA13, RELN, SPEG, CRACD, H1-2, KRT77, PDCD11, BCLAF1, HAUS5, SEMA4D,
FAT1, NLRP8, PCYT1A, KIF1B, IFIT3, SPEF2, FASTKD2, NALCN, DSCAML1, TBCK, WDR45, MYH14, MSL1, CACNA2D4, IGSF3, N4BP2L2, TOX, FLT4, EPG5, MUC4, PROX1, DCAF8, RUSC2, OTOP2, EP300,
FETUB, ALOXE3, MVB12B, ACP2, GOLGA2, ZBTB5, ACOX1, HRAS, FCGRT, SPEN, CDK13, TP53I11, EPS15, ATP1A2, OR10T2, TET3, CRBN, IGSF1, PNPLA3, SNX22, HIGD2B, ACAN, PHF1, GDF7, COL6A3,
REN, RGS6, AGXT2, TMEM237, PCDHB6, SLC43A2, IFIH1, MYO16, C2CD3, LAMB4, CDC25B, NQO2, CRTAC1, GRSF1, PCIF1, GRAMD1B, CUX2, AGBL4, DNAJC24, MYCBP2, TRIP6, DAB2, ASPN, PRRC2A, FCRL5,
AMOTL2, DAXX, CCDC68, CUBN, GALNT6, FOSL2, ZNF274, SLC26A3, TIMCC, PRDM4, CRIPAK, PCDHGA10, ZFPM2, CCDC158, KIAA0319L, FAM186B, COL18A1, INSRR, LRRK1, VPS52, MUC21, SPATA31A6, IL38, OR5D18, FBXW5,
SLC37A2, LACTB, PLCD1, HEPHL1, ZNF175, INHA, KRTAP5-2, CPLX2, QSOX1, NR5A1, SLITRK3, NRG1, HELZ2, MAFA, ANKS1B, ZNF155, NEIL1, NCAPG, IL7R, CHI3L2, ZNF768, HTR3B, COQ2, CYB5R3, TCEA3,
UGT2B15, HMCN1, BAG6, RIF1, RASIP1, ANPEP, NOS3, FHL2, COL5A3, TMEM81, FAM151A, KLHL24, DRD2, BEND4, CDH23, PDILT, LGR4, CARD14, MAP3K9, CSMD3, FAM47C, FOXO6, HTT, STAT1, ZNF585A,
LCE3C, TM9SF2, ALG10B, MC4R, TTLL10, ALS2, SDCCAG8, TP53, BBS5, OR6Q1, ADGRE1, SH3RF2, ADNP2, DDX49, HIVEP2, OTUD4, PYGB, NCOA3, RPAP1, HCFC1, ADGRE4P, C2CD2L, CACNA1B, APBA2, RPGR,
ST6GALNAC3, APLF, SLFN13, PLEKHM2, TPCN1, KCNIP3, DNAH10, RYR2, ARHGAP35, KDM6A, NECTIN3, BPIFA1, ALPK3, ATXN2, REXO4, NOD2, MUC16, DHX8, P2RX6, XPNPEP2, NEDD4, CUL1, HEATR3, SETDB1, TTLL7,
PIEZO2, HYAL3, POLR2A, RRBP1, XIRP2, IRAK1BP1, POLD1, ZBED4, FRG1, PCDHB7, MSLNL, TTC16, MPEG1, SPNS3, UNC13C, SNAP91, PCDHA12, FDFT1, PLCB4, SNRNP48, GALNT5, PCDHGA12, PHKA1, DLG2, ANO7,
HDLBP, FAM8A1, USP34, CAD, NAPA, LAMA3, ATP13A5, MAGEF1, ZC3H12C, IGFLR1, MTERF4, FREM2, VPS4B, GPAT4, TKTL2, PREP, PCDHGA6
